SIM1 (Saccharomyces cerevisiae): relations recorded in curated interaction databases

SIM1 interacts with PAB1 (BioGRID) [PMID 9819425]; SSA1 (IntAct) [PMID 19536198]; SSA2 (IntAct) [PMID 19536198].